# protein import into peroxisome matrix, translocation

Organism: Canis lupus familiaris
Source: Gene Ontology annotations
Aspect: biological process
Evidence codes: IEA electronic annotation

The process in which proteins are moved across the peroxisomal membrane into the matrix. It is likely that the peroxisome targeting sequence receptor remains associated with cargo proteins during translocation.

Genes annotated directly (3):
- PEX14 (peroxisomal biogenesis factor 14): involved in, IEA
- PEX6 (peroxisomal biogenesis factor 6): involved in, IEA
- PEX13 (peroxisomal biogenesis factor 13): involved in, IEA

Identifier: GO:0016561
Synonyms: peroxisome matrix protein import, translocation; protein translocation during peroxisome matrix protein import; protein translocation during protein import into peroxisome matrix; protein translocation during protein transport into peroxisome matrix; protein transport into peroxisome matrix, translocation
Parent terms: is a intracellular protein transmembrane transport; part of protein import into peroxisome matrix
